Organism: Homo sapiens
Source: Harmonizome dataset GO Molecular Function Annotations 2025
Set type: molecular function
Association: gene-molecular function associations from curated gene annotations
Measurement: association by literature curation

Genes (7):
- PIK3C2B (phosphatidylinositol-4-phosphate 3-kinase catalytic subunit type 2 beta)
- PIK3C2G (phosphatidylinositol-4-phosphate 3-kinase catalytic subunit type 2 gamma)
- PIK3CB (phosphatidylinositol-4,5-bisphosphate 3-kinase catalytic subunit beta)
- PIK3CG (phosphatidylinositol-4,5-bisphosphate 3-kinase catalytic subunit gamma)
- PIK3C2A (phosphatidylinositol-4-phosphate 3-kinase catalytic subunit type 2 alpha)
- PIK3CA (phosphatidylinositol-4,5-bisphosphate 3-kinase catalytic subunit alpha)
- CLSTN1 (calsyntenin 1)

Set: 1-phosphatidylinositol-4-phosphate 3-kinase activity
Catalysis of the reaction: 1-phosphatidyl-1D-myo-inositol 4-phosphate + ATP = 1-phosphatidyl-1D-myo-inositol 3,4-bisphosphate + ADP + 2 H(+). (Gene Ontology, GO_0035005)
Link: http://amigo.geneontology.org/amigo/term/GO:0035005
